RP1-43E13.2
Homo sapiens, miEAA, NPInter precursor

microRNAs (2):
- hsa-mir-32
- hsa-mir-6807
